GeneRIF Biological Term Annotations
Organism: Homo sapiens
Source: Harmonizome
Statements describing functions of genes distilled from biomedical publications

p120associated: CTNNB1, CTNND1, TGFB1
pst: CYP2E1, ESR2
replicase: HSPA4, POLG
circumscribed: BMPR1A, F3, IGF1, NPY2R
alport: CFH, COL4A2, COL4A3, COL4A4, COL4A5, COL4A6
pkacat: ESRRA, NCOA2, PRKACA, SFTPA1
pkagated: MAPK14, RHOA, NHERF1
accommodation: COL2A1, CRYAB, DAB2, MMP2, MTHFR, SECISBP2
ufmylation: SLC7A10, UFM1
pist: GOLGA3, GOPC
p13kakt: FOXO3, GSK3B, NOS3
heterotopias: CALB1, YWHAE
hemangiopericytoma: HEY1, MGMT, NAB2, NCOA2, STAT6
  A sarcoma that is composed of spindle cells with a rich vascular network. (Experimental Factor Ontology, EFO_0000705)
pcat1: BRCA2, PCAT1
papulopustular: DEFB4A, HLA-B, SUMO4
mens: ADIPOQ, LEP, PRL
mir106a5p: FASTK, MIR106A
pcad: ACE, AGT, AGTR1, CDH3, NOS3
mir5825p: DPYD, FOXO1, MIR582
smear: KRT18, KRT8, POU4F1, S100PBP, VDR
pcoth: PCOTH, SET
monomelic: CPLANE1, CEP126, MT-TS1
japonica: HAVCR2, IFNG, IL10, IL33, IL5
ifp35: IFI35, IRF1, NMI, PLEKHO1
pcdh24: CDHR2, CTNNB1
mir23b27b: MIR23B, MIR27B
pcta: IRF2BP1, PML, SMAD2
wagner: COL2A1, VCAN
hypocholesterolemia: APOB, NR1H4, PCSK9
  An decreased concentration of cholesterol in the blood. (Human Phenotype Ontology, HP_0003146)
fezf2: EZH2, FEZF1, FEZF2, MDM2
  FEZ family zinc finger 2.  (NCBI Entrez Gene Database, 55079)
